Structure: photoreceptor cell R1 stalk
Species: Drosophila melanogaster
Database: Alliance of Genome Resources curated wild-type expression
Description: Any eye photoreceptor cell stalk (FBbt:00005883) that is part of some photoreceptor cell R1 (FBbt:00004213).
Identifier: FBbt:00005884
Parent terms: is a eye photoreceptor cell stalk; part of photoreceptor cell R1

Genes expressed here (1):
- crb (crumbs): (adult stage, immunohistochemistry) PMID:14724125
